Organism: Homo sapiens
Source: Enrichr library BioPlex 2017
Set type: proteins that physically interact with the named protein or belong to its complex
Resource: http://bioplex.hms.harvard.edu/

Genes (27):
CCT2 CCT3 CCT4 CCT5 CCT6A CCT6B CCT7 COPS2 COPS3 COPS4 COPS6 COPS7A COPS7B COPS8 CUL4A CUL4B DBT DDA1 DDB1 GNPAT GPS1 MICU1 MICU2 PLK1 PNKD
PPP2R5E TCP1

Set: DCAF11
